# TCF4 (transcription factor 4)

Organism: Homo sapiens
Source: ChEA3 tissue library, ovary
Content: genes co-expressed with the factor in samples of this tissue

Co-expressed genes (300):
PRRX1, TNRC6B, CDH11, CTTNBP2, COL6A3, COL1A2, ASPN, PEAK1, ZBTB20, COL3A1, MDM4, ZC3H6, DCN, GXYLT2, DNMT3A, WDPCP, PLXDC2, SULF1, LRRC15, INSL6, GUCY1A1, FRK, MMP2, FAM228B, CADM1,
POSTN, ST8SIA5, ATF7IP, AC003045.1, LINC02898, TMEM45A, AEBP1, SPTB, MYO3B, AXIN2, PIAS2, CTSK, HMCN1, LILRA1, ZKSCAN1, PLXNC1, ZNF814, F13A1, COL16A1, TCF12, KIF26B, CCDC102B, TENM4, AGO3, MMP11,
ADAM29, SFT2D2, COL5A3, IP6K2, RP11-159H20.3, STK31, MYF5, GPM6A, KIAA1217, ZDHHC21, KPNA5, COL11A1, ZNF536, ABCC9, THBS2, SLC8A1, AICDA, EFCAB12, PDGFRA, RP11-701P16.3, SFRP4, KIN, VSTM4, OLFML3, LUM,
KLF12, ODF2L, AKAP9, COL10A1, FTO, IGF1, GDPGP1, SPARC, RNF152, EPC1, RASGRP3, RP11-115P21.1, SMAD1, TMEM212, PLEKHA3, SFRP2, KDM7A, RP11-362F19.2, TBC1D8B, ATCAY, POU5F2, ZHX2, FAM241A, IGHVII-53-1, N4BP2L2,
AC068135.1, LLPAC-136A2.1, ARID4B, ATP9B, RP11-768G7.1, DNAJC16, RP11-22C8.1, SLN, PHC3, RP11-521C20.1, SULT1C5P, CNTN1, APCDD1, NPFFR1, ADH7, OSBPL9P4, MORC4, GPAT2, RIC3, IFT172, C12orf42, CCR6, OR8B9P, RBM22P7, STOML1,
MTND2P5, AC024082.3, RP11-443I9.1, STON1, RBMS2P1, ZNF521, RPL7L1P12, OR52A1, RPS7P11, MTCYBP24, MTND1P3, UBE2V1P9, RPL7L1P11, RPL7P25, GHC-1077H7.2, MTATP6P17, RP11-747H12.3, RP11-97F8.1, PLA2G12AP2, RPL19P1, CRYBA4, RP11-388G3.1, MKRN9P, ZNF844, GAS7,
ELOCP3, RP11-1100L3.4, RP11-266I3.8, OLA1P2, RP11-379B18.1, RPS3AP14, RP11-819M15.1, RPL34P27, ZNF43, ATAD2B, ATP5MGP2, MTND4P21, FUT1, RBM22P6, CLEC1A, RP1-315G1.1, OR2AG2, FAM91A3P, CTD-2290C23.1, RPL21P135, ZC3H11D, SLC2A7, RP11-14I17.1, HSFY2, RP1-131F15.2,
ASXL3, OR2S2, PSMD10P2, KMT2C, COL1A1, DRAXINP1, LRRN2, SRSF10P1, IL27, PSG10P, HELB, OMD, SMARCE1P3, USP12PY, GNRHR, REV3L, ADGRF5, ANKRD36BP2, NIPBL, FOXP2, CTD-2501B8.5, C20orf173, SEPTIN10P1, KDM5A, RBBP8P1,
GAD1, OR1J2, GTF2IRD2, NPHS1, DMRTC1, RP11-478C6.1, ITGA8, VDAC1P8, ORC4, RP11-164H5.1, BAZ2B, CXCL14, TRIM22, TCF23, ATM, CORO2B, DMD, ZNF302, KDM5B, ZNF397, RP11-471G13.5, KMT2E, DDHD1, SVOP, CTHRC1,
HLA-DQA1, CDH10, KCNA4, MBD5, N4BP2, SULT1B1, LGSN, CTC-458A3.1, TRIM73, RASEF, NOPCHAP1, TRPV6, HTRA1, TYR, DMRTC1B, CTC-559E9.6, GIMAP5, ZNF233, CYBB, AOPEP, S100PBP, FKBP4P6, CIR1P1, CCT7P1, ITGA11,
ZNF559, CFAP54, GML, INO80C, C1QTNF3, RP4-801G22.3, SEMA5A, RP11-182N22.7, CTD-3092A11.3, ADAMTSL3, DMP1, BIRC6, AC006987.6, ERBB4, SHPRH, SLC32A1, PCNX2, OSTCP2, SCAI, OR2B6, ENKUR, HMGB1P8, ABCA1, ZBTB37, MYO5BP2,
PNLIP, STAT2, LPP, ZNF215, KCNB1, SPG11, GUCY1A2, FAR2P1, MS4A6A, ARIH2P1, RC3H1, RUFY3, SIRAL2, ASH1L, CLMN, MTRFR, INTU, RP11-449L13.2, MPV17L, PLCXD3, NF1P4, TCTN1, ST8SIA4, INPP5B, RPAP2
